Organism: Mus musculus
Source: miEAA, miRTarBase mature

microRNAs (2):
mmu-miR-24-3p, mmu-miR-30e-5p

microRNA set: Gpt2
